GO term: alveolar primary septum development
Species: Bos taurus
Database: Gene Ontology annotations
Description: The progression of a primary alveolar septum over time, from its formation to the mature structure. A primary alveolar septum is a specialized epithelium that surrounds the saccule as it forms.
Identifier: GO:0061143
Parent terms: is a lung epithelium development; part of lung saccule development
Aspect: biological process
Evidence codes: IEA electronic annotation

Genes annotated directly (1):
- STRA6 (signaling receptor and transporter of retinol STRA6): involved in, IEA
